# ZFP82 (ZFP82 zinc finger protein)

Organism: Homo sapiens
Source: ChEA3 tissue library, osteoblast
Content: genes co-expressed with the factor in samples of this tissue

Co-expressed genes (300):
ZNF568, ZNF571, ZNF268, ZNF527, CLN5, ZNF471, AC093642.5, CTD-2554C21.2, EFCAB6, KTN1, CAPS2, ALG11, ZNF780A, SRD5A1, RP11-646I6.3, ZNF611, INTU, TBC1D32, ZNF844, FAM47E, RABGAP1L, SMAD2, ZNF791, QTMAN, AGO3,
CYP46A1, METTL6, PURA, ABO, ZNF546, ESCO1, ZNF426, ZNF660, RP11-749H20.3, ZNF347, CTD-2311M21.2, ZNF37A, RP11-484L7.1, LILRB4, GTF2IP7, TMC2, ZNF583, IGFL4, ASB4, TCEANC, MYORG, ZNF562, B4GALNT2, ZDHHC15, CHP2,
ZNF470, ZNF429, SCAPER, ZNF382, PIK3C2G, FBXO15, FMO5, APC, ZNF766, ZNF233, OXR1, RSPH3, ZNF790, PATE4, ZNF670-ZNF695, ZNF549, EFCAB3, ZNF431, ZNF20, USP8, ACSM2A, FCRL5, C4BPB, ZNF225, ERCC4,
ZNF345, ODF2L, ZNF555, POTEC, ANKRD20A19P, ZNF765, RP11-455G16.1, ERVW-1, EYS, PDE12, ZNF737, ANKRD36BP2, NPAP1, TAC4, ZNF829, ITK, ZNF570, ZNF708, SCAI, ZBP1, PLEKHA3, FGF13, HTN1, CFAP69, IQCF3,
FAM227B, ZFP14, ABRAXAS1, ZNF461, TOGARAM1, KCNV1, ZNF529, SEC14L5, ZNF566, AC008072.1, LECT2, CTCFL, TEX9, AKR1B15, SUCLG2P4, ECT2L, MACROD2, RORC, ZBTB8A, NRDE2, UBE2Q2P2, UTS2B, ZNF606, ALOX12P2, ADH4,
THUMPD1, RP11-124L9.2, DELEC1, TRAPPC3L, SERPINA10, CECR7, YBX1P7, ZNF284, SLC35A3, ARIH1, SULT1C5P, FAM227A, DDHD1, RAB33B, FYB2, HTRA4, EPC1, FER, AMD1P4, CTD-2179L22.1, TMEM67, LPAL2, ATF2, INSL6, ZNF264,
AACSP1, ABHD18, SPPL2A, ETFBKMT, VIRMA, CCDC169, CCDC30, GALR1, KCNB1, BMPR1A, DIPK2B, TMEM106B, PTPN4, RP11-381O7.3, RP11-526A4.1, LRIG2, BLOC1S6, ARHGAP15, ZNF567, BAZ2B, RGR, HACE1, ADGRG2, TMEM236, EFCAB12,
TMPRSS4, SYCP1, NMNAT1, STK31, TRPM3, C2orf92, RP5-994D16.11, CCDC83, FAM161B, ZNF430, C10orf53, DDR2, FAM186A, ZNF717, ASPA, ZBTB37, FAM228B, ZNF19, FBXL20, AC011242.5, PCBD2, MPV17L, ADAM32, GPR83, THAP6,
ATP9B, RGSL1, AL596220.1, RDH16, NDUFB9P1, GTF2IRD2, RPAP2, ZNF252P, DNAJC19P6, GADL1, APOL4, SIAH1, NOX5, SGK3, ZNF383, SLC60A2, MLANA, UNC80, RP11-1023L17.2, PHC3, RB1CC1, PDE6A, ANKRD12, DCUN1D1, AL023806.1,
CCDC91, NUBPL, PRDM14, DNM1P51, MRPS17P1, ACSBG1, STK33, ANKUB1, FBXL4, ARMC10, MBD5, SHPRH, AGGF1, ZNF639, PTPRC, ZNF667, CSMD3, LRRC57, CFTR, ANXA13, NLRC3, PRDM7, PPIL6, USP29, ZMYM6,
ADGRF1, HLA-L, RP11-346C16.6, LCLAT1, ZSCAN30, CC2D2B, CYP4A11, ZNF280D, ATXN3, TOGARAM2, PHF3, SLC24A2, DENND2C, CRPPA, CA5B, RP11-44F14.1, ZNF652, RMP64, NEK5, PROM1, UEVLD, TPH2, ZNF7, ZNF675, KIAA2012,
TRIM13, ZNF16, ZNF200, SLC38A6, RPS4XP5, ADRB3, ITPRID1, MCCD1, IGSF6, PLIN5, SLC22A25, RP11-452D2.2, CD6, RAB22A, DMXL1, RP11-719K4.7, CFL1P1, MYLK3, FTO, ZNF493, ACADSB, RP1-76C18.1, ZNF26, RP11-386I23.1, BRWD3
